# renal cast

Organism: Mus musculus (genes given as human orthologs)
Source: Harmonizome dataset MPO Gene-Phenotype Associations
Set type: phenotype
Association: gene-phenotype associations from phenotyping studies of knockout mice
Measurement: association by various assays depending on phenotype

any of the various casts formed from gelled protein precipitated in the distal convoluted tubules and collecting ducts of nephrons and molded to the tubular or duct lumen which dislodge and pass into the urine; types named for their constituent material include acellular casts (e.g. granular, hyaline, waxy, or fatty casts) and cellular casts (e.g. red or white blood cell casts) (Mammalian Phenotype Ontology, MP_0011402)

Genes (28):
ACTN4, APRT, ARHGDIA, ASIP, BCL2L11, C1GALT1, CD151, COL4A3, FAS, FASLG, GLIS2, GOLM1, GRM1, HMOX1, MYO1E, NOS3, NPHS2, PCCA, PDSS2, PRDX6, PTGS2, RET, SLC7A9, TLR4, TNS1,
TUSC2, UOX, WT1

Link: http://www.informatics.jax.org/searches/Phat.cgi?id=MP:0011402
